GO term: inorganic cation import across plasma membrane
Species: Mus musculus
Database: Gene Ontology annotations
Description: The directed movement of inorganic cations from outside of a cell, across the plasma membrane and into the cytosol.
Identifier: GO:0098659
Synonyms: inorganic cation import into cell
Parent terms: is a inorganic ion import across plasma membrane
Child terms with annotated genes: zinc ion import across plasma membrane (13); calcium ion import across plasma membrane (20); copper ion import across plasma membrane (3); iron ion import across plasma membrane (4); sodium ion import across plasma membrane (25); ammonium import across plasma membrane (1); potassium ion import across plasma membrane (37)
Aspect: biological process
Evidence codes: IBA biological aspect of ancestor; IEA electronic annotation; ISO sequence orthology

Genes annotated directly (4):
- Cnga3 (cyclic nucleotide gated channel alpha 3): involved in, ISO
- Nalf1 (NALCN channel auxiliary factor 1): involved in, IBA; IEA
- Nalf2 (NALCN channel auxiliary factor 2): involved in, IBA
- Slc12a2 (solute carrier family 12, member 2): involved in, ISO

Further genes annotated to more specific terms (97):
Abcc9 Aqp8 Asic5 Atp12a Atp1a1 Atp1a2 Atp1a3 Atp1a4 Atp1b1 Atp1b2 Atp1b3 Atp4a Atp4b Cacna1a Cacna1b Cacna1c Cacna1d Cacna1e Cacna1f Cacna1s Hcn2 Hcn4 Kcnd3 Kcne2 Kcnh2
Kcnj1 Kcnj10 Kcnj11 Kcnj12 Kcnj13 Kcnj14 Kcnj15 Kcnj16 Kcnj2 Kcnj3 Kcnj4 Kcnj5 Kcnj6 Kcnj8 Kcnj9 Kcnk5 Kcnk9 Kcnq1 Nedd4l Pawr Scn5a Scnn1a Scnn1b Scnn1g Slc11a2
Slc12a6 Slc12a7 Slc24a2 Slc24a4 Slc30a5 Slc30a8 Slc31a1 Slc34a1 Slc39a1 Slc39a10 Slc39a11 Slc39a12 Slc39a14 Slc39a2 Slc39a3 Slc39a4 Slc39a5 Slc39a6 Slc39a8 Slc5a1 Slc5a2 Slc5a6 Slc6a1 Slc8a1 Slc8a2
Slc8a3 Slc9a1 Slc9a2 Slc9a3 Slc9a4 Slc9a5 Slc9a6 Slc9a7 Slc9a9 Slc9c1 Steap2 Steap3 Steap4 Trpm1 Trpm2 Trpm4 Trpv1 Trpv2 Trpv3 Trpv4 Trpv5 Trpv6
